Set: Chandipura virus glycoprotein
Species: Homo sapiens
Database: Enrichr library Virus-Host PPI P-HIPSTer 2020
Set type: human proteins that interact, or are predicted to interact, with a virus or viral protein
Resource: http://phipster.org/

Genes (10):
YWHAZ SFN BRCA1 YWHAB STAT1 YWHAQ YWHAG YWHAE SRC GRB2
